Gene-disease associations from all sources, text mining included, DisGeNET
Organism: Homo sapiens

Anaplastic sarcoma: DICER1, FHIT
Anastomosing Hemangioma: GNAQ, GNA11, GNA14
Anatomic Stage IA Breast Cancer AJCC v8: ERBB2, PALB2
Anatomic Stage IIIA Breast Cancer AJCC v8: ERBB2, NCR1
Anatomic Stage IIIB Breast Cancer AJCC v8: TP53
Anatomical narrow angle glaucoma: IFNG, IL2, IL6, TNF, ALKBH1
Anauxetic dysplasia: POP1, RMRP
Ancell-Spiegler cylindromas: CYLD
Ancylostomiasis: VIP
Androgen Receptor Deficiency: AR, IGF1
Android obesity: DBP, SERPINE1
Androstenedione measurement: CYP11B1, GML, CDK14, ELMO1, ADGRE2
Anemia due to Decreased Production: TEC
Anemia due to blood loss: EPAS1
Anemia due to decreased red cell production: GATA1
Anemia due to infection: G6PD, NOS2, HAMP
Anemia in chronic kidney disease: EPO, ALB, HAMP
Anemia in end stage renal disease: EPO
Anemia in malignant neoplastic disease: EPO, IL6, TNF
Anemia of chronic renal failure: EPO
Anemia of pregnancy: G6PD, WDHD1
Anemia of prematurity: EPO, ALB, SMOX
Anemia of renal disease: EPO
Anemia, Diamond-Blackfan, 3: RPS24
Anemia, Hemolytic, Congenital Nonspherocytic: G6PD, TPI1, NT5C3A, GPI, PKLR
Anemia, Hemolytic, Idiopathic Acquired: SLC14A1
Anemia, Hypochromic Microcytic, With Iron Overload: SLC11A2, STEAP3, DMRT1, CHMP2B
Anemia, Sideroblastic, Pyridoxine-Refractory, Autosomal Recessive: GLRX5, SLC25A38
Anemia, Splenic: FAS
Anemia, hereditary spherocytic hemolytic: EPB42, ANK1, SLC4A1, SPTA1, SPTB
Anemia, normochromic macrocytic: RPS19
Aneuploidy: TLX1, KIF11, AURKA, TRIP13, CKAP5
Aneurysm enlargement: NF1, ATP6V0A2, MIR191
Aneurysm of femoral artery: FBN2
Aneurysm of left subclavian artery: TGFBR2
Aneurysm of popliteal artery: SAA1, SAA2
Aneurysm of splenic artery: P4HB
Aneurysm of vein: THM
Aneurysm or dissection: EFEMP2
Aneurysm, Anterior Cerebral Artery: NCF1
